LDL clearance
Rattus norvegicus, Reactome, Enrichment Map gene sets

Identifier: 10184699
Note: members projected from human orthologs

Genes (17):
- Ap2a1 (adaptor related protein complex 2 subunit alpha 1)
- Ap2a2 (adaptor related protein complex 2 subunit alpha 2)
- Ap2b1 (adaptor related protein complex 2 subunit beta 1)
- Ap2m1 (adaptor related protein complex 2 subunit mu 1)
- Ap2s1 (adaptor related protein complex 2 subunit sigma 1)
- Apob (apolipoprotein B)
- Clta (clathrin, light chain A)
- Cltc (clathrin heavy chain)
- Ldlr (low density lipoprotein receptor)
- Ldlrap1 (low density lipoprotein receptor adaptor protein 1)
- Lipa (lipase A, lysosomal acid type)
- Nceh1 (neutral cholesterol ester hydrolase 1)
- Npc1 (NPC intracellular cholesterol transporter 1)
- Npc2 (NPC intracellular cholesterol transporter 2)
- Pcsk9 (proprotein convertase subtilisin/kexin type 9)
- Soat1 (sterol O-acyltransferase 1)
- Soat2 (sterol O-acyltransferase 2)
